microRNA set: P00054 Toll receptor signaling pathway
Species: Homo sapiens
Database: miEAA, miRWalk Pathways mature

microRNAs (103):
hsa-let-7a-5p, hsa-let-7b-5p, hsa-let-7c-5p, hsa-let-7i, hsa-let-7i-5p, hsa-miR-1-3p, hsa-miR-100-5p, hsa-miR-101-3p, hsa-miR-103a-3p, hsa-miR-105-5p, hsa-miR-106b-5p, hsa-miR-10a-5p, hsa-miR-1226-3p, hsa-miR-1226-5p, hsa-miR-124-3p, hsa-miR-125a-5p, hsa-miR-125b-5p, hsa-miR-128-3p, hsa-miR-130b-3p, hsa-miR-132-3p, hsa-miR-137-3p, hsa-miR-140-3p, hsa-miR-141-3p, hsa-miR-143-3p, hsa-miR-145-5p,
hsa-miR-146a-5p, hsa-miR-146b-5p, hsa-miR-149-5p, hsa-miR-151a-3p, hsa-miR-155-3p, hsa-miR-155-5p, hsa-miR-15a-5p, hsa-miR-16-5p, hsa-miR-17-5p, hsa-miR-181a-5p, hsa-miR-186-3p, hsa-miR-186-5p, hsa-miR-1908-5p, hsa-miR-192-5p, hsa-miR-193b-3p, hsa-miR-195-5p, hsa-miR-196a-5p, hsa-miR-199a-3p, hsa-miR-199a-5p, hsa-miR-19a-3p, hsa-miR-19b-3p, hsa-miR-200a-3p, hsa-miR-200c-3p, hsa-miR-203a-3p, hsa-miR-20a-5p,
hsa-miR-21-5p, hsa-miR-214-3p, hsa-miR-215-5p, hsa-miR-218-5p, hsa-miR-221-3p, hsa-miR-222-3p, hsa-miR-223-3p, hsa-miR-23b-3p, hsa-miR-24-3p, hsa-miR-26a-5p, hsa-miR-26b-5p, hsa-miR-27b-3p, hsa-miR-296-3p, hsa-miR-296-5p, hsa-miR-29a-3p, hsa-miR-29c-3p, hsa-miR-30a-5p, hsa-miR-30c-5p, hsa-miR-30d-5p, hsa-miR-30e-3p, hsa-miR-30e-5p, hsa-miR-320a-3p, hsa-miR-320b, hsa-miR-324-5p, hsa-miR-328-3p,
hsa-miR-330-5p, hsa-miR-335-5p, hsa-miR-33a-5p, hsa-miR-342-3p, hsa-miR-346, hsa-miR-34a-5p, hsa-miR-370-3p, hsa-miR-373-3p, hsa-miR-374b-5p, hsa-miR-375-3p, hsa-miR-3934-5p, hsa-miR-421, hsa-miR-423-3p, hsa-miR-423-5p, hsa-miR-424-5p, hsa-miR-483-5p, hsa-miR-497-5p, hsa-miR-652-3p, hsa-miR-7-5p, hsa-miR-744-5p, hsa-miR-877-5p, hsa-miR-92a-3p, hsa-miR-93-3p, hsa-miR-93-5p, hsa-miR-935,
hsa-miR-96-5p, hsa-miR-98-5p, hsa-miR-99a-5p
